WP234 Peptide GPCRs
Mus musculus, miEAA, miRWalk Pathways mature

microRNAs (15):
mmu-miR-150-5p, mmu-miR-15a-5p, mmu-miR-17-5p, mmu-miR-181a-5p, mmu-miR-19b-3p, mmu-miR-223-3p, mmu-miR-297a-5p, mmu-miR-301b-3p, mmu-miR-30e-5p, mmu-miR-324-3p, mmu-miR-34b-5p, mmu-miR-362-5p, mmu-miR-425-5p, mmu-miR-503-5p, mmu-miR-9-5p
